Transcription factor: ZNF134 (zinc finger protein 134)
Species: Homo sapiens
Database: ChEA3 tissue library, muscle
Content: genes co-expressed with the factor in samples of this tissue

Co-expressed genes (299):
REST, FGD6, CCNT1, TJP1, GSK3B, ZNF614, ARID2, DIP2B, TRIM33, FIGN, ZNF608, CBX5, KDM5A, TET1, FRS2, WAPL, PHB1P2, ZDBF2, HDAC1P2, SENP1, G3BP2, TLK2, ZNF649, COX6CP13, KIF21A,
FBXO38, ATF2, PIAS1, ERBB4, ARHGAP42, TAS2R15P, KCNH7, SBNO1, AC080125.1, GTF3AP2, ZMYM4, TANC2, PRICKLE1, ZNF254, ZNF644, CCDC141, LEMD3, PHF3, NLK, SLK, NUDT4, CTD-2339M3.1, ARHGAP5, PPP1R12A, MLLT10,
ZMYM2, HIGD1AP6, ZNF606, BRAP, ZNF292, DENND5B, RSL24D1P8, ZNF418, RBFOX2, LCORL, RASAL2, MPHOSPH9, AFF2, ZNF627, RBAK, PROX1, RPS26P21, RP11-269G24.8, SLC39A10, DICER1, RBM27, SUPT20H, CDK8, RP11-180P8.4, PKP2,
ANKRD17, CCNT2, APOBEC4, KDM6A, OR13K1P, RO60, ERCC6L2, CEP97, NIPBL, MTND2P23, MED12L, PDLIM1P4, RAPGEF2, RAB3IP, RSF1, PWWP2A, RP11-263K4.1, ZNF256, ERC2, ALS2, RP11-777F6.3, RP11-300D11.3, RNF38, PAPOLG, ZNF12,
ZNF730, BTF3L4P4, RP11-98H4.4, PRMT9, AC021876.4, ZIK1, STRN, RLF, MYOCD, CTC-260E6.7, PKN2, ZNF776, TMPPE, AQR, OCLM, MTX3, HELZ, TOP2B, RP11-549A6.1, FILIP1, PANK3, RP11-93M12.1, ALMS1, SYDE2, AL121578.5,
ZNF304, DNAJC19P8, MALT1, ZKSCAN8, ZSCAN9, ZNF148, USP9X, QSER1, LMBR1, ECM1P2, PSMD10P1, ZNF280C, CDYL, ZNF112, RP11-98H4.1, ITCH, RP11-598P20.3, UBXN2B, LRRC37A15P, LRBA, OR13H1, EPM2AIP1, ZNF805, RP6-149D17.1, GTF2F2P1,
COQ10BP2, EBLN2, CXXC4, RP11-311B14.1, DDX18P1, TNKS, WNK3, OR1AA1P, OR5BH1P, GAPDHP49, TGFB2, RP11-573M3.3, LRRTM3, DPP3P2, NF1, USP51, VWDE, ZFR, MFAP3, FIP1L1, RUNX1T1, RP11-244H3.4, FKBP1AP2, POU2F1, MPDZ,
SEC61A2, CEP192, MTMR9, CHD8, CBL, RPS2P44, AFF4, PRR14L, ZNF510, ZNF197, GPR171, RP11-342L8.2, SETP12, CADPS, ZBTB39, POLR2B, TRIM24, ACVR2B, DMXL1, SNAPC3, TENT4B, STRBP, RP11-556G22.1, KIAA1958, RYR2,
RP11-568G11.4, C1GALT1P1, RP11-556O9.3, CRNKL1, INTS2, BPTF, ZZZ3, RELCH, MAP2K4, ATF7IP, PBRM1, RP11-338O1.3, ARSDP1, KRT8P24, DAB1, FANCM, ZKSCAN2, ATP5MFP6, MARK1, RP11-274E6.1, GAB1, TPR, ASXL3, ZBTB34, CREB1,
AC007394.3, EPHA4, RP11-214K3.5, CTC-471F3.5, ZXDB, PPP6R3, ZFYVE16, EDDM3B, CACNB2, SMARCA5, TAS2R50, OTOGL, LCOR, EDRF1, RANP9, CSRNP3, ZNF638, APPBP2, N4BP2, MGA, ZNF625, RP11-296O14.2, ITSN1, TRAF6, PHF20L1,
AC092159.1, RP1-154J13.3, SKIDA1, RP11-349A22.2, ZNF518B, RP11-576C12.1, ZNF260, ACTR8, DRC2, MARCHF7, OR51K1P, SCAF11, UBE2FP2, MTND1P6, FBXO30, PHIP, CAND1, ESRRG, AHCTF1, KIAA1143, GOLGB1, PIK3R4, MTCO1P46, CLOCK, RP11-351E7.2,
DYRK2, SCYL2, SART3, HEATR5B, MSH3, SSX7, AGKP1, LRP6, MAML3, TOPORS, WDFY3, KDM5B, RP11-820K3.2, SETD2, AP3M1, ETV1, TBCEL, NSD3, NETO1, MYSM1, ZMAT4, FUBP1, RP11-8P13.1, ZNF227
